Organism: Bos taurus
Source: Gene Ontology annotations
Aspect: biological process
Evidence codes: IBA biological aspect of ancestor; IEA electronic annotation; ISS sequence or structural similarity

Genes annotated directly (2):
- PLD6 (phospholipase D family member 6): involved in, ISS
- TDRD5 (tudor domain containing 5): involved in, IEA; ISS

Genes annotated directly: involved in, IBA (4):
- TDRD1 (tudor domain containing 1)
- TDRKH (tudor and KH domain containing)
- TDRD6 (tudor domain containing 6)
- TDRD7 (tudor domain containing 7)

GO term: P granule organization
A process that is carried out at the cellular level which results in the assembly, arrangement of constituent parts, or disassembly of polar granules, cytoplasmic, non-membranous RNA/protein complex aggregates in the primordial germ cells of many higher eukaryotes.
Identifier: GO:0030719
Synonyms: polar granule organisation; polar granule organization and biogenesis
Parent terms: is a organelle organization; part of germ plasm assembly
